modification of synaptic structure
Mus musculus, Gene Ontology annotations

Any process that modifies the structure/morphology of a synapse.

Identifier: GO:0099563
Synonyms: synapse remodelling
Parent terms: is a synapse organization
Child terms with annotated genes: modification of postsynaptic structure (21); modification of synaptic structure, modulating synaptic transmission (1)
Aspect: biological process
Evidence codes: IEA electronic annotation; ISO sequence orthology; ISS sequence or structural similarity

Genes annotated directly (2):
- Pgrmc1 (progesterone receptor membrane component 1): involved in, ISO; IEA
- Rest (RE1-silencing transcription factor): involved in, ISS; ISO

Further genes annotated to more specific terms (22):
- Cap1 (cyclase associated actin cytoskeleton regulatory protein 1)
- Cabp1 (calcium binding protein 1)
- Ctnna2 (catenin alpha 2)
- Mmp9 (matrix metallopeptidase 9)
- Dlgap4 (DLG associated protein 4)
- Pfn2 (profilin 2)
- Dlgap3 (DLG associated protein 3)
- Stau1 (staufen double-stranded RNA binding protein 1)
- Dixdc1 (DIX domain containing 1)
- Itpka (inositol 1,4,5-trisphosphate 3-kinase A)
- Wasf1 (WASP family, member 1)
- Sarm1 (sterile alpha and HEAT/Armadillo motif containing 1)
- Arhgap44 (Rho GTPase activating protein 44)
- Filip1 (filamin A interacting protein 1)
- Abi3 (ABI family member 3)
- Wasf3 (WASP family, member 3)
- Sptb (spectrin beta, erythrocytic)
- Pfn1 (profilin 1)
- Cfl1 (cofilin 1, non-muscle)
- Rap1b (RAS related protein 1b)
- Cttn (cortactin)
- Drd1 (dopamine receptor D1)
